Gene set: ACQUIRED METABOLIC DISEASE
Species: Homo sapiens
Database: Enrichr library Jensen DISEASES Experimental 2025
Set type: genes associated with a disease
Resource: http://diseases.jensenlab.org/

Genes (63):
- NFATC2IP (nuclear factor of activated T cells 2 interacting protein)
- ALDH2 (aldehyde dehydrogenase 2 family member)
- PTRHD1 (peptidyl-tRNA hydrolase domain containing 1)
- SPNS1 (SPNS lysolipid transporter 1, lysophospholipid)
- MAPKAPK5 (MAPK activated protein kinase 5)
- PRKCH (protein kinase C eta)
- PACS1 (phosphofurin acidic cluster sorting protein 1)
- SF3B2 (splicing factor 3b subunit 2)
- ATP2A1 (ATPase sarcoplasmic/endoplasmic reticulum Ca2+ transporting 1)
- HOXB1 (homeobox B1)
- TUFM (Tu translation elongation factor, mitochondrial)
- CCR3 (C-C motif chemokine receptor 3)
- HOXB5 (homeobox B5)
- HOXB4 (homeobox B4)
- SPP1 (secreted phosphoprotein 1)
- KCNMA1 (potassium calcium-activated channel subfamily M alpha 1)
- ACAD10 (acyl-CoA dehydrogenase family member 10)
- CCR1 (C-C motif chemokine receptor 1)
- TNKS (tankyrase)
- GAL3ST3 (galactose-3-O-sulfotransferase 3)
- BDNF (brain derived neurotrophic factor)
- PKD2 (polycystin 2, transient receptor potential cation channel)
- ABCG2 (ATP binding cassette subfamily G member 2 (JR blood group))
- MMS22L (MMS22 like, DNA repair protein)
- DNAJC6 (DnaJ heat shock protein family (Hsp40) member C6)
- RABEP2 (rabaptin, RAB GTPase binding effector protein 2)
- RPGRIP1L (RPGRIP1 like)
- CNTN5 (contactin 5)
- LIN7C (lin-7 cell polarity scaffold C)
- LEPROT (leptin receptor overlapping transcript)
- LYPLAL1 (lysophospholipase like 1)
- SH2B1 (SH2B adaptor protein 1)
- KLHL32 (kelch like family member 32)
- SLC35G5 (solute carrier family 35 member G5)
- TFAP2D (transcription factor AP-2 delta)
- HOXB2 (homeobox B2)
- NCOA1 (nuclear receptor coactivator 1)
- NEGR1 (neuronal growth regulator 1)
- DNAJC27 (DnaJ heat shock protein family (Hsp40) member C27)
- HOXB6 (homeobox B6)
- CD19 (CD19 molecule)
- HOXB8 (homeobox B8)
- TTC39B (tetratricopeptide repeat domain 39B)
- FAM167A (family with sequence similarity 167 member A)
- LGR4 (leucine rich repeat containing G protein-coupled receptor 4)
- HOXB7 (homeobox B7)
- ATXN2L (ataxin 2 like)
- FTO (FTO alpha-ketoglutarate dependent dioxygenase)
- MAF (MAF bZIP transcription factor)
- NYAP2 (neuronal tyrosine-phosphorylated phosphoinositide-3-kinase adaptor 2)
- HOXB9 (homeobox B9)
- MC4R (melanocortin 4 receptor)
- ADCY3 (adenylate cyclase 3)
- HOXB3 (homeobox B3)
- LAT (linker for activation of T cells)
- TFAP2B (transcription factor AP-2 beta)
- LEPR (leptin receptor)
- MTMR9 (myotubularin related protein 9)
- CENPO (centromere protein O)
- WDR1 (WD repeat domain 1)
- TMEM18 (transmembrane protein 18)
- SLC2A9 (solute carrier family 2 member 9)
- KLC2 (kinesin light chain 2)
